# Idiopathic pulmonary hypertension

Organism: Homo sapiens
Source: Enrichr library Rare Diseases GeneRIF ARCHS4 Predictions
Set type: genes associated with a disease
Resource: https://www.ncbi.nlm.nih.gov/gene/about-generif

Genes (200):
ABL1, ACTN1, ACTN4, ADAM9, ADGRA2, ANGPTL2, ANO6, ANXA11, APLP2, ARHGAP31, ARHGEF11, ARHGEF17, ATP2B4, BCAR1, BCL9L, BMP1, C1R, C1S, CAPN2, CAPNS1, CAVIN1, CD151, CD248, CD81, CDC42BPB,
CENPB, CHMP4B, CHPF2, CLIC4, CNOT12, COL16A1, COL4A2, COL5A1, COL6A1, COL6A2, CRIM1, CRTAP, CTNNA1, CYB5R3, CYBRD1, CYFIP1, CYTH3, DAPK3, DDR2, ECE1, EFEMP2, EHD2, EHD4, EMILIN1, EMP1,
ENG, EPAS1, EVC, EXT1, FBLN2, FBN1, FLII, FLNA, FNDC3B, FOSL2, FSTL1, FURIN, GAA, GAS6, GASK1B, GNAI2, GNG12, GNS, GRINA, GRN, GSN, H6PD, HDLBP, HEG1, HSPG2,
HTRA1, IGFBP4, IGFBP7, IL13RA1, IL6ST, INF2, INPPL1, ISY1-RAB43, ITGB1, ITGB5, JCAD, KANK2, KIF13A, KIF1C, KIRREL1, LAMA4, LAMB1, LAMB2, LAMC1, LAMP1, LASP1, LIMS2, LMNA, LRP1, LRP10,
LRRC32, LTBP2, MAFK, MAP3K6, MAP4, MAPKAPK2, MCAM, MGAT1, MGAT4B, MINK1, MMP14, MPRIP, MRC2, MVP, MXRA8, MYH9, MYL9, MYO1C, MYOF, NAGLU, NBL1, NCOR2, NDST1, NEK7, NFE2L1,
NIBAN2, NID1, NOTCH2, NUCB1, OGDH, OSMR, PALM2AKAP2, PARVA, PDGFB, PDGFRB, PFKFB3, PLEKHM2, PLXNB2, PLXND1, PNPLA6, PPARD, PPP1R12C, PVR, PXDC1, PXDN, RAB11FIP5, RAB35, RCN3, RHOC, RHOQ,
RPS6KA2, RRAS, RRBP1, SASH1, SBNO2, SDF4, SEC61A1, SELENON, SERPINH1, SH3PXD2A, SHC1, SKI, SLC12A4, SLC39A13, SLC39A7, SMTN, SNX33, SNX9, SORBS3, SPSB1, SPTBN1, SYNPO, SZRD1, TAOK2, TBC1D2B,
TFE3, TGFBR2, TIMP2, TLN1, TMBIM1, TMEM127, TMEM63B, TNFRSF1A, TNIP1, TNS1, TNS2, TNS3, TPCN1, TPM4, TRAM2, TRIM8, TRIP10, TSPAN4, TSPAN9, UPF1, WDR1, ZC3H7B, ZCCHC24, ZDHHC5, ZSWIM8
